Transcription factor: ZNF41 (zinc finger protein 41)
Species: Homo sapiens
Database: ChEA3 tissue library, cervix
Content: genes co-expressed with the factor in samples of this tissue

Co-expressed genes (300):
NUP62CL, ZNF182, TOPBP1, ZFR, MSH3, ZNF607, RFX7, MED14, EFL1, RBM3, KLRC3, DCLRE1A, SMYD2, GPAM, SPIN2B, NIPA1, GAD1, HEATR1, PICALM, GMPS, PGAM1P7, LSG1, PRMT3, AHCTF1, HACD3,
NPM1P9, UTP25, ELAPOR2, TXNRD3, INTS7, SLC41A3, DHX9, ACTR5, CHIC1, RP11-564D11.3, DMRTA1, ACTR8, GREB1L, CUZD1, DDX31, PHF14, KLRC4, RRAGB, RBM12, PHKA1, JADE3, TFRC, SMC1A, AKAP10, MYO1E,
SDHAP3, TATDN2P2, CYB5B, RAD50, DHX32, SLC27A2, WDR3, SPIN3, ATAD2, MTRR, CASK, AGGF1, INO80, UTP20, CDC6, PDK4, SPICE1, RYR2, SCAF8, KIAA0753, TSR1, WDR45, ICE1, GLCE, DMD,
ZDHHC16, POFUT1, HEATR6, FBXL4, RYK, ERCC6, SPIRE1, ANO6, FANCI, POC5, CSGALNACT1, AP4E1, TAF5, ECPAS, KCNJ5-AS1, TTI1, KIF21A, ENTREP1, MCMBP, TADA1, PPP6R3, SLC16A1, MAP3K7, CYP21A1P, TAB3,
RAB3GAP2, LDHAL6B, TAF2, TMEM185A, MTHFD1L, HECTD1, CHST10, DHX36, ZBTB14, KLHDC2, WAPL, KLRC2, POLA1, FAN1, AGPAT5, CCZ1, OSMR, BTRC, CRYZP1, TMEM245, SYBU, PARP4, C10orf88, TRIM27, ZNF180,
WASHC5, SLC35G2, STAMBPL1, THSD4, PHF8, ASB7, MGA, SHTN1, MBLAC2, NFXL1, INTS14, AC005042.2, AC013444.1, NUP107, SLC1A1, IPO8, SLC6A15, MSH2, NCR3LG1, USP9X, SPIN2A, XPOT, ARFGEF2, OSBP2, CTC-448F2.6,
PUS7, CEP170P1, SIN3A, WDR5, ATAD1, ZNF770, VANGL1, SEC23IP, TSPAN3, PHLDB2, FAM156A, CTPS2, SLC39A10, POLR3B, PARN, ZBED10P, RAD51, FTSJ1, SCML2, COL4A5, ITGA2, SLC9A6, ALDH18A1, STAT5B, KRT12,
NSUN2, KRT20, DPY19L1, EIF4HP2, PRPSAP2, RMP64, HECTD2, DIP2B, TUBGCP5, SLC46A1, EEF1A1P3, DHX15, TAS2R31, SMARCAD1, RBBP7, CCDC14, CNST, CPLANE1, DCAF13P3, ARPC3P1, SMG1P5, MARCHF6, SACS, NBAS, DIS3L,
RNF216, RFC5, RP11-958N24.2, ERRFI1, AGFG1, INTS10, TMEM65, DERL1, PRPS2, SPECC1L, NUP160, CH17-258A22.4, UBE3C, RRN3, KIF23, RAB11FIP1P1, MTHFD1P1, TMEM87A, ZNF75D, IQGAP1, RALGAPB, RC3H2, CASC3, CDCA7L, CDK13,
FANCM, BRCA1, POLE2, PARPBP, CTC-455F18.3, RP11-119H12.4, NUP205, MLH3, ITPRID2, PHF3, WDR75, SF3B3, PRDM4, RIF1, WDR76, FAAH2, KCNK15, SHLD2, CENPV, TAS2R19, RNF121, ANAPC1, XPNPEP1, CCDC43, RP11-508N12.3,
HSP90B2P, EXOSC10, SENP1, RPL4P6, NUSAP1, KRT8P39, TAF4B, ZNF106, DHX40P1, MSH6, DSCC1, TPBG, PDIK1L, RP11-616K22.1, HAUS6, RP11-227D13.2, UBR1, LMBR1, KNL1, OR7E128P, RP11-343C2.10, BTAF1, SMS, OGA, PARP6,
IDE, PALB2, DOCK1, VPS39, PIK3R4, ZNF84, TVP23C-CDRT4, STAG1, SLK, FERMT2, MAP7D3, RNF139, ZNF740, FBXO7, KLHL23, USP24, ATR, DONSON, MAPK14, USP47, DMKN, CPSF7, CDC42BPA, LRIG3, NAP1L1
